UDP-galactose transmembrane transport
Sus scrofa, Gene Ontology annotations

The process in which UDP-galactose is transported across a membrane.

Identifier: GO:0072334
Synonyms: UDP-galactose membrane transport
Parent terms: is a pyrimidine nucleotide-sugar transmembrane transport
Aspect: biological process
Evidence codes: IBA biological aspect of ancestor

Genes annotated directly (2):
- SLC35B1 (solute carrier family 35 member B1): involved in, IBA
- SLC35A2 (solute carrier family 35 member A2): involved in, IBA
